Relations of Homo sapiens ZNF444 in curated interaction databases, through Pathway Commons

ZNF444 interacts with AHCYL1 (IntAct/BioGRID) [PMID 26186194, 28514442, 33961781]; AHCYL2 (IntAct/BioGRID) [PMID 26186194, 28514442, 33961781]; AIM2 (IntAct/BioGRID) [PMID 25665578]; ARHGAP18 (BioGRID) [PMID 33961781]; ATN1 (IntAct) [PMID 32814053]; BCKDHA (BioGRID) [PMID 33961781]; BCL10 (BioGRID) [PMID 33961781]; BMI1 (IntAct) [PMID 34316702]; BTBD1 (BioGRID) [PMID 33961781]; CCDC6 (IntAct/BioGRID) [PMID 26186194, 28514442, 33961781]; CHCHD10 (IntAct/BioGRID) [PMID 28514442, 33961781]; CMSS1 (BioGRID) [PMID 33961781]; CRYAA (IntAct) [PMID 32814053]; CTU1 (BioGRID) [PMID 33961781]; CTU2 (BioGRID) [PMID 33961781]; CUL3 (IntAct/BioGRID) [PMID 28514442, 33961781, 35563538]; DCAF11 (BioGRID) [PMID 33961781]; DMWD (IntAct) [PMID 32814053]; DVL3 (IntAct/BioGRID) [PMID 32296183]; EFEMP1 (IntAct/BioGRID) [PMID 28514442, 33961781]; EP300 (BioGRID) [PMID 33961781]; ERBIN (BioGRID) [PMID 33961781]; FBLN1 (BioGRID) [PMID 33961781]; FBLN5 (BioGRID) [PMID 33961781]; FHL1 (BioGRID) [PMID 33961781].
ZNF444 interacts with FRAS1 (BioGRID) [PMID 33961781]; GFAP (IntAct) [PMID 32814053]; GIPC1 (IntAct) [PMID 32814053]; GOLGA6L9 (IntAct/BioGRID) [PMID 32296183]; GPR156 (IntAct/BioGRID) [PMID 28514442, 33961781]; GRN (IntAct) [PMID 32814053]; GSC2 (IntAct/BioGRID) [PMID 32296183]; HNRNPL (BioGRID) [PMID 28611215]; HSPG2 (BioGRID) [PMID 33961781]; HTRA2 (IntAct) [PMID 32814053]; HTRA4 (IntAct/BioGRID) [PMID 31470122]; HTT (IntAct) [PMID 32814053]; IPP (BioGRID) [PMID 33961781]; KAT5 (IntAct) [PMID 32814053]; KAZALD1 (BioGRID) [PMID 33961781]; KIF1B (IntAct) [PMID 32814053]; KLHDC10 (BioGRID) [PMID 33961781]; KLHDC3 (BioGRID) [PMID 33961781]; KLHL13 (BioGRID) [PMID 33961781]; KLHL15 (BioGRID) [PMID 26186194, 33961781]; KLHL24 (BioGRID) [PMID 33961781]; KLHL42 (BioGRID) [PMID 33961781]; KLHL8 (BioGRID) [PMID 33961781]; KLHL9 (BioGRID) [PMID 33961781]; KLK6 (IntAct) [PMID 32814053].
ZNF444 interacts with KRTAP10-7 (IntAct/BioGRID) [PMID 32296183]; KRTAP10-8 (IntAct/BioGRID) [PMID 32296183]; LAMA5 (BioGRID) [PMID 33961781]; LMNA (IntAct/BioGRID) [PMID 32814053, 33961781]; LMNB1 (BioGRID) [PMID 33961781]; LMO3 (IntAct) [PMID 32814053]; LRBA (BioGRID) [PMID 33961781]; LRP3 (BioGRID) [PMID 33961781]; LRRC1 (BioGRID) [PMID 33961781]; LTBP2 (BioGRID) [PMID 33961781]; MAPK1 (BioGRID) [PMID 33961781]; MAPK3 (BioGRID) [PMID 33961781]; MIA3 (BioGRID) [PMID 26186194, 33961781]; MZF1 (BioGRID) [PMID 33961781]; NDUFV2 (IntAct) [PMID 32814053]; NISCH (BioGRID) [PMID 33961781]; NMD3 (BioGRID) [PMID 33961781]; NME7 (BioGRID) [PMID 33961781]; NOTCH2 (BioGRID) [PMID 33961781]; NR3C1 (BioGRID) [PMID 31182584]; NT5DC2 (BioGRID) [PMID 33961781]; NUDCD3 (BioGRID) [PMID 33961781]; OPTN (IntAct) [PMID 32814053]; OR52B2 (BioGRID) [PMID 33961781]; P4HA3 (IntAct/BioGRID) [PMID 28514442, 33961781].
ZNF444 interacts with PAK1 (IntAct) [PMID 32814053]; PGAM2 (BioGRID) [PMID 33961781]; PICALM (BioGRID) [PMID 33961781]; PNLIP (IntAct/BioGRID) [PMID 28514442, 33961781]; PPIA (IntAct) [PMID 32814053]; PPP2CB (IntAct/BioGRID) [PMID 26186194, 28514442, 33961781]; PRKCA (IntAct) [PMID 32814053]; PRM2 (BioGRID) [PMID 33961781]; PRPH (IntAct) [PMID 32814053]; PRPS1 (IntAct) [PMID 32814053]; PSMG3 (BioGRID) [PMID 33961781]; PSMG4 (BioGRID) [PMID 33961781]; PTX3 (BioGRID) [PMID 33961781]; PUS7 (BioGRID) [PMID 33961781]; QRSL1 (BioGRID) [PMID 33961781]; RBM22 (IntAct/BioGRID) [PMID 26186194, 28514442, 33961781]; RGS20 (IntAct/BioGRID) [PMID 28514442]; RNF11 (IntAct) [PMID 32814053]; RNF31 (BioGRID) [PMID 33961781]; RNH1 (BioGRID) [PMID 33961781]; ROCK2 (BioGRID) [PMID 33961781]; SBNO1 (BioGRID) [PMID 33961781]; SCAND1 (IntAct/BioGRID) [PMID 26186194, 28514442, 33961781]; SCAND3 (IntAct/BioGRID) [PMID 26186194, 28514442, 33961781]; SETDB1 (IntAct) [PMID 32814053].
ZNF444 interacts with SHISA3 (BioGRID) [PMID 33961781]; SPRED1 (IntAct) [PMID 32814053]; SRPK1 (IntAct/BioGRID) [PMID 23602568]; STK24 (BioGRID) [PMID 33961781]; STRN3 (BioGRID) [PMID 26186194]; STRN4 (IntAct/BioGRID) [PMID 26186194, 28514442, 33961781]; TERF2IP (BioGRID) [PMID 33961781]; THNSL1 (BioGRID) [PMID 33961781]; TNFRSF19 (IntAct/BioGRID) [PMID 28514442, 33961781]; TRIM25 (BioGRID) [PMID 29117863]; TRIM47 (BioGRID) [PMID 33961781]; TSC1 (IntAct) [PMID 32814053]; VWCE (IntAct/BioGRID) [PMID 28514442, 33961781]; WFS1 (IntAct) [PMID 32814053]; YBEY (BioGRID) [PMID 26186194]; YWHAG (IntAct) [PMID 32814053]; ZKSCAN1 (BioGRID) [PMID 33961781]; ZKSCAN3 (IntAct/BioGRID) [PMID 26186194, 28514442, 33961781]; ZKSCAN4 (IntAct/BioGRID) [PMID 26186194, 28514442, 33961781]; ZKSCAN8 (IntAct/BioGRID) [PMID 26186194, 28514442, 32296183, 33961781]; ZNF174 (IntAct/BioGRID) [PMID 26186194, 28514442, 33961781]; ZNF232 (IntAct/BioGRID) [PMID 28514442, 33961781]; ZNF24 (IntAct/BioGRID) [PMID 26186194, 28514442, 32296183, 33961781]; ZNF263 (IntAct/BioGRID) [PMID 28514442, 33961781]; ZNF397 (IntAct/BioGRID) [PMID 26186194, 28514442, 33961781].
ZNF444 interacts with ZNF446 (IntAct/BioGRID) [PMID 26186194, 28514442, 33961781]; ZNF579 (BioGRID) [PMID 26186194]; ZRANB1 (BioGRID) [PMID 35944360]; ZSCAN22 (IntAct/BioGRID) [PMID 32296183]; ZSCAN30 (IntAct/BioGRID) [PMID 26186194, 28514442, 33961781]; ZSCAN32 (IntAct/BioGRID) [PMID 26186194, 28514442, 33961781].